regulation of actin filament depolymerization
Homo sapiens, Harmonizome dataset GO Biological Process Annotations 2023

Any process that modulates the frequency, rate or extent of the disassembly of actin filaments by the removal of actin monomers from a filament. (Gene Ontology, GO_0030834)

Link: http://amigo.geneontology.org/amigo/term/GO_0030834
Set type: biological process
Association: gene-biological process associations from curated gene annotations
Measurement: association by literature curation

Genes (12):
CFL2 F2RL1 LIMA1 MTPN PDXP PIK3CA PLEK PLEKHH2 SEMA5A SH3BP1 VIL1 WDR1
